ccl4
Homo sapiens, Harmonizome dataset GeneRIF Biological Term Annotations

chemokine (C-C motif) ligand 4. The protein encoded by this gene is a mitogen-inducible monokine and is one of the major HIV-suppressive factors produced by CD8+ T-cells. The encoded protein is secreted and has chemokinetic and inflammatory functions. [provided by RefSeq, Dec 2012] (NCBI Entrez Gene Database, 6351)

Set type: biological term
Association: gene-biological term associations from literature-supported statements describing functions of genes
Measurement: association by literature curation

Genes (18):
- BRAF (B-Raf proto-oncogene, serine/threonine kinase)
- CCL1 (C-C motif chemokine ligand 1)
- CCL2 (C-C motif chemokine ligand 2)
- CCL3 (C-C motif chemokine ligand 3)
- CCL4 (C-C motif chemokine ligand 4)
- CCL5 (C-C motif chemokine ligand 5)
- CCR5 (C-C motif chemokine receptor 5)
- CEBPB (CCAAT enhancer binding protein beta)
- CX3CL1 (C-X3-C motif chemokine ligand 1)
- CXCL1 (C-X-C motif chemokine ligand 1)
- CXCL8 (C-X-C motif chemokine ligand 8)
- IFNG (interferon gamma)
- IL15 (interleukin 15)
- IL1B (interleukin 1 beta)
- PLCB1 (phospholipase C beta 1)
- RARRES1 (retinoic acid receptor responder 1)
- TGFB1 (transforming growth factor beta 1)
- TNF (tumor necrosis factor)
